Organism: Homo sapiens
Source: CellMarker 2.0
Tissue: Adipose tissue
Condition: normal

Marker genes (2):
- IGHG3 (immunoglobulin heavy constant gamma 3 (G3m marker)): experiment (PMID 34380013)
- IGKC (immunoglobulin kappa constant): experiment (PMID 34380013)

Cell type: B cell, Adipose tissue
Cell Ontology: CL:0000236
Papers: Spatial mapping reveals human adipocyte subpopulations with distinct sensitivities to insulin. Cell metabolism 2021 (PMID 34380013)
